Organism: Homo sapiens
Source: Harmonizome dataset HMDB Metabolites of Enzymes
Set type: metabolite
Association: protein-metabolite associations by manual literature curation
Measurement: association by literature curation

Genes (34):
- APOA1 (apolipoprotein A1)
- APOA4 (apolipoprotein A4)
- APOA5 (apolipoprotein A5)
- APOB (apolipoprotein B)
- APOC3 (apolipoprotein C3)
- APOE (apolipoprotein E)
- CD36 (CD36 molecule (CD36 blood group))
- CEL (carboxyl ester lipase)
- CES1 (carboxylesterase 1)
- CETP (cholesteryl ester transfer protein)
- CPT1A (carnitine palmitoyltransferase 1A)
- CPT1B (carnitine palmitoyltransferase 1B)
- CPT2 (carnitine palmitoyltransferase 2)
- DGAT1 (diacylglycerol O-acyltransferase 1)
- DGAT2 (diacylglycerol O-acyltransferase 2)
- LIPA (lipase A, lysosomal acid type)
- LIPC (lipase C, hepatic type)
- LIPE (lipase E, hormone sensitive type)
- LIPF (lipase F, gastric type)
- LIPG (lipase G, endothelial type)
- LPL (lipoprotein lipase)
- MGLL (monoglyceride lipase)
- MOGAT1 (monoacylglycerol O-acyltransferase 1)
- MOGAT2 (monoacylglycerol O-acyltransferase 2)
- MOGAT3 (monoacylglycerol O-acyltransferase 3)
- MTTP (microsomal triglyceride transfer protein)
- P4HB (prolyl 4-hydroxylase subunit beta)
- PLB1 (phospholipase B1)
- PNLIP (pancreatic lipase)
- PNLIPRP1 (pancreatic lipase related protein 1)
- PNLIPRP2 (pancreatic lipase related protein 2 (gene/pseudogene))
- PNPLA3 (patatin like domain 3, 1-acylglycerol-3-phosphate O-acyltransferase)
- PNPLA4 (patatin like domain 4, phospholipase and triacylglycerol lipase)
- SLC27A1 (solute carrier family 27 member 1)

Gene list: TG(18:0/18:4(6Z,9Z,12Z,15Z)/20:1(11Z))
Link: http://www.hmdb.ca/metabolites/HMDB45324
